withaferin A
Homo sapiens, Harmonizome dataset CTD Gene-Chemical Interactions

A withanolide that is 5,6:22,26-diepoxyergosta-2,24-diene-1,26-dione substituted by hydroxy groups at positions 4 and 27 (the 4beta,5beta,6beta,22R stereoisomer). Isolated from Physalis longifolia, it exhibits cytotoxic activity. (Chemical Entities of Biological Interest Ontology, CHEBI_69120)

Link: http://ctdbase.org/detail.go?type=chem&acc=C009684
Set type: chemical
Association: gene-chemical associations by manual literature curation
Measurement: association by literature curation

Genes (19):
ADAM17, ATF4, BCL2, DDIT3, DDIT4, DNMT1, EIF2A, HDAC1, IL1B, MAPK1, MAPK3, MAPK8, MECP2, PROCR, PTGS2, STAT1, STAT3, TNF, XBP1
